Organism: Homo sapiens
Source: Enrichr library DisGeNET
Set type: genes associated with a disease
Resource: https://www.disgenet.org

Genes (42):
- SMARCAD1 (SNF2 related chromatin remodeling ATPase with DExD box 1)
- LIPH (lipase H)
- GJB4 (gap junction protein beta 4)
- SACK1G (scaffolding CK1 anchoring protein G)
- RSPO1 (R-spondin 1)
- SDR9C7 (short chain dehydrogenase/reductase family 9C member 7)
- TRPV3 (transient receptor potential cation channel subfamily V member 3)
- RHBDF2 (rhomboid 5 homolog 2)
- SLURP1 (secreted LY6/PLAUR domain containing 1)
- DSC2 (desmocollin 2)
- CARD14 (caspase recruitment domain family member 14)
- ELOVL4 (ELOVL fatty acid elongase 4)
- SNAP29 (synaptosome associated protein 29)
- ENPP1 (ectonucleotide pyrophosphatase/phosphodiesterase 1)
- KRT6B (keratin 6B)
- KANK2 (KN motif and ankyrin repeat domains 2)
- GJA1 (gap junction protein alpha 1)
- KRT10 (keratin 10)
- ALOXE3 (arachidonate epidermal lipoxygenase 3)
- KDSR (3-ketodihydrosphingosine reductase)
- KRT6A (keratin 6A)
- KRT14 (keratin 14)
- DSG1 (desmoglein 1)
- CAST (calpastatin)
- KRT17 (keratin 17)
- KRT16 (keratin 16)
- DES (desmin)
- SERPINB7 (serpin family B member 7)
- DSP (desmoplakin)
- AQP5 (aquaporin 5)
- MBTPS2 (membrane bound transcription factor peptidase, site 2)
- GJB6 (gap junction protein beta 6)
- AAGAB (alpha and gamma adaptin binding protein)
- KRT6C (keratin 6C)
- POMP (proteasome maturation protein)
- DSG2 (desmoglein 2)
- GJB3 (gap junction protein beta 3)
- ALOX12B (arachidonate 12-lipoxygenase, 12R type)
- GJB2 (gap junction protein beta 2)
- JUP (junction plakoglobin)
- TAT (tyrosine aminotransferase)
- SASH1 (SAM and SH3 domain containing 1)

Gene set: Erythrokeratoderma
